# Golgi ribbon formation

Organism: Homo sapiens
Source: miEAA, miRPathDB GO Biological process mature

microRNAs (7):
- hsa-miR-1-3p
- hsa-miR-148a-3p
- hsa-miR-152-3p
- hsa-miR-17-5p
- hsa-miR-378j
- hsa-miR-6839-5p
- hsa-miR-93-5p
